Gene list: sycp3
Species: Homo sapiens
Database: Harmonizome dataset GeneRIF Biological Term Annotations
Description: synaptonemal complex protein 3. This gene encodes an essential structural component of the synaptonemal complex. This complex is involved in synapsis, recombination and segregation of meiotic chromosomes. Mutations in this gene are associated with azoospermia in males and susceptibility to pregnancy loss in females. Alternate splicing results in multiple transcript variants that encode the same protein. [provided by RefSeq, May 2010] (NCBI Entrez Gene Database, 50511)
Set type: biological term
Association: gene-biological term associations from literature-supported statements describing functions of genes
Measurement: association by literature curation

Genes (3):
- DNMT3L (DNA methyltransferase 3 like)
- MSH4 (mutS homolog 4)
- SYCP3 (synaptonemal complex protein 3)
